Organism: Rattus norvegicus
Source: MSigDB C2, Enrichment Map gene sets
Note: members projected from human orthologs

Genes (32):
Creb1, Map3k2, Rap1a, Mapk3, Map2k3, Prkcd, Mapkapk2, Rps6ka1, Trpv1, Cdk5r1, Rit1, Fos, Rap1b, Ntf3, Kras, Cdk5, Nras, Mef2c, Map2k1, Elk1, Rit2, Mapk1, Raf1, Map2k6, Hras,
Map2k5, Mapk14, Srf, Ehd4, Braf, Rps6ka5, Egr1

Pathway: PID_MAPK_TRK_PATHWAY
